# positive regulation of mating-type specific transcription, DNA-templated

Organism: Saccharomyces cerevisiae S288C
Source: Gene Ontology annotations
Aspect: biological process
Evidence codes: IEA electronic annotation

Any mating-type specific process that activates or increases the rate of cellular DNA-templated transcription.

Genes annotated directly (2):
- MATALPHA1 (transcriptional co-activator mating type protein alpha): involved in, IEA
- HMLALPHA1 (transcriptional co-activator mating type protein alpha): involved in, IEA

Identifier: GO:0045895
Synonyms: positive regulation of mating-type specific transcription, DNA-dependent; up regulation of transcription, mating-type specific; up-regulation of transcription, mating-type specific; upregulation of transcription, mating-type specific
Parent terms: is a regulation of mating-type specific transcription, DNA-templated; is a positive regulation of DNA-templated transcription
